Organism: Homo sapiens
Source: Human Protein Atlas

Genes (635):
ABCA5, ABCF2-H2BK1, ABRAXAS2, ACBD3, ACSS2, ADAMTSL5, ADIPOR1, ADPRM, AFG2B, AIMP1, AKT2, ALKBH1, ALKBH8, AMER1, AMOTL1, AMPD3, ANAPC16, ANAPC5, ANKHD1, ANKHD1-EIF4EBP3, ANKRD28, ANXA6, AP1G1, AP4E1, APIP,
APPL1, ARAF, ARHGEF12, ARHGEF6, ARID1B, ARL6IP6, ARMC8, ARMH3, ASCC2, ASNSD1, ASPH, ATF1, ATG14, ATIC, ATL2, ATOSA, ATP5MF-PTCD1, B4GALT5, BCCIP, BCL2, BCL2L12, BECN1, BHLHE40, BLTP2, BLTP3A,
BLTP3B, BMS1, BPGM, BTF3L4, BYSL, C11orf58, C15orf40, C1D, C1QBP, C5orf22, CAB39, CACUL1, CARS2, CBLL1, CCDC59, CCDC69, CCR3, CCT3, CCT5, CCT6A, CCT7, CCT8, CCZ1, CDC5L, CDK5RAP1,
CDKAL1, CDV3, CDYL, CEBPG, CHRAC1, CHURC1, CLIP1, CNBP, CNIH4, CNST, COA7, COPS2, COPS3, COQ7, CPD, CRKL, CRNKL1, CRYBG3, CSDE1, CSTF2T, CUL4A, CUL5, DAG1, DARS1, DDI2,
DDX1, DDX19A, DDX23, DDX28, DDX3X, DDX42, DDX46, DDX47, DDX54, DDX59, DENND2C, DENR, DERL1, DET1, DHX29, DHX33, DIAPH1, DICER1, DKC1, DNM2, DNTTIP1, DNTTIP2, DPH2, DPH5, DYRK1A,
DYSF, E2F8, EEA1, EFTUD2, EGFLAM, EIF1AD, EIF1AX, EIF2S1, EIF2S2, EIF3A, EIF3B, EIF3C, EIF3I, EIF4B, EIF4E2, EIF4G1, EIF4G2, EIF5, ELAC2, ENSG00000249967, ENSG00000260371, ENSG00000260537, ENSG00000269590, ENSG00000285625, ENSG00000288636,
ENSG00000290318, EP300, ERCC3, ETF1, EXOC4, EXOC8, F8A1, FAM13A, FASTKD5, FBXO28, FBXO30, FBXO34, FBXO38, FBXO48, FEM1C, FHIP1A, FHOD1, FKBP5, FLAD1, FNIP1, FOXJ3, FOXN3, FOXO1, FOXO3, FYRD1,
FYTTD1, G0S2, G3BP1, G3BP2, GCN1, GEMIN2, GEMIN5, GGA3, GLRX, GNL2, GNL3, GNL3L, GNPAT, GPAT4, GPN1, GPN2, GPR157, GRSF1, GRWD1, GSE1, GSPT1, GTF2IRD2B, GTF3C2, GTPBP4, GUCD1,
GUF1, H1-2, H2BC4, H4C8, HAPSTR1, HAT1, HBS1L, HDAC3, HDAC4, HDGF, HEATR3, HEBP2, HECTD1, HERC1, HERC2, HIVEP2, HNRNPAB, HOOK3, HOXC8, HPS6, HSPA8, HYAL4, HYCC1, IARS1, IBA57,
ICE1, IGDCC4, IGF2R, IKBKB, IL12RB2, IL6R, INTS12, IPO7, IRAK2, IST1, ISY1, KANSL2, KANSL3, KARS1, KBTBD2, KCMF1, KDM3B, KDM7A, KIAA1217, KLF10, KMT2C, KPNA1, KRR1, LACTB, LIMD1,
LIMS1, LLPH, LNX1, LOC128031837, LRPPRC, LRRFIP1, LSG1, LSM12, LTV1, LYSMD1, MACO1, MAP2K6, MAP3K14, MAP3K4, MAP3K7, MAPK6, MAPKAPK5, MARCHF6, MARF1, MARK3, MBNL1, MCM3AP, MCU, MED1, MED4,
MED6, METAP2, MICAL3, MID2, MIDN, MIOS, MITF, MMADHC, MMGT1, MOB4, MPHOSPH10, MPP7, MRM2, MRPL11, MRPL30, MRPL37, MRPL44, MRPS10, MRPS22, MRTFB, MSL3, MTDH, MTERF4, MTMR1, MTMR3,
MTREX, MTRR, MYH14, MYH8, MYL10, MYLIP, N4BP2L2, NAA30, NAA50, NAIF1, NEDD4, NEK9, NEMF, NEU3, NFIL3, NFX1, NFYC, NGDN, NLRX1, NME6, NMT1, NOCT, NOL11, NOLC1, NOM1,
NOP14, NOP16, NOP2, NR1D2, NR3C1, NRBP1, NRF1, NRIP1, NSMCE2, NSUN2, NT5C3A, NUCLEOLIN, NUDT19, NUDT4, NUDT4B, NUFIP1, NUMA1, NUP153, NUP43, NUTF2, OGFOD1, OLA1, OSBPL11, OTUD1, OTUD4,
OXSR1, P2RY2, PA2G4, PABPC4, PAFAH1B1, PAIP1, PARG, PATL1, PCBP1, PCBP2, PCYOX1, PDCL3, PDE4D, PDK4, PGAM5, PGK1, PHF20, PHF20L1, PHKB, PIK3R1, PINX1, PLAA, PLEKHA1, PM20D2, PNO1,
PNRC1, POLE3, POLR1A, POLR2B, POLR3D, POMP, PPFIA1, PPIE, PPIL2, PPM1A, PPP1CB, PPP1R2, PPP2R2A, PPP2R5D, PPP4C, PPP6C, PPP6R3, PRDM10, PREP, PRICKLE3, PRKDC, PRMT5, PRPF18, PRPF39, PRR33,
PSMA1, PSMA4, PSMB2, PSMC2, PSMC6, PSMD1, PSMD11, PSMD12, PSMD13, PSMD9, PSME3, PSME4, PTGES3, PTGR3, PTPN11, PUDP, PUM1, PUS7, QARS1, R3HDM2, RAB10, RAB3GAP1, RAB5B, RAB5IF, RAD23B,
RAD52, RAF1, RALGAPA2, RALY, RAMAC, RANBP10, RANBP2, RAP2C, RAPGEF1, RBM17, RBM38, RBM8A, RC3H1, RCOR3, RCSD1, REV1, RIC1, RINT1, RIOK2, RIOK3, RMP64, RNF144B, RNF41, RPA1, RPAP1,
RPAP3, RPF1, RPP14, RPRD2, RPS6KA3, RPS6KA5, RPS6KB1, RPS6KB2, RRN3, RRP12, RRP15, RRP36, RSL1D1, RTF1, SAMM50, SCAF4, SEC24C, SERBP1, SETD7, SF3A3, SH2D1B, SH3GLB1, SHOX, SLAIN2, SLC15A4,
SLC16A10, SLC19A2, SLC25A36, SLC25A38, SLC25A46, SLC2A5, SLC35A4, SLC38A1, SLC44A2, SLC7A6, SLC9A8, SLCO5A1, SLTM, SMAD3, SMAD4, SMAD5, SMG1, SMNDC1, SMU1, SNRNP48, SNRPD3, SNW1, SNX5, SOD2, SOS2,
SP2, SRCAP, SRFBP1, SRP68, SSH2, SSRP1, ST13, STAMBP, STBD1, STIM1, STMP1, STOML2, STRADB, STRN3, SUPT6H, SUPV3L1, SYPL1, SZRD1, TAB2, TADA2B, TAF13, TAF7, TANK, TARDBP, TARS2,
TATDN1, TBC1D1, TBC1D15, TBC1D22B, TDRD3, TEAD1, TFCP2, TFIP11, TFRC, TGFBRAP1, THOC6, THRAP3, TIAL1, TIMM23B, TIPRL, TMEM102, TMEM131, TMEM140, TMEM14B, TMEM38B, TNIP1, TNKS2, TNPO3, TOR1AIP1, TOX4,
TPRKB, TPT1, TRIAP1, TRIM32, TRIP10, TRMT10C, TRMT6, TSC2, TSG101, TSNAX, TSPAN17, TSR1, TTC21B, TXNL1, UBAC2, UBALD2, UBAP1, UBAP2, UBC, UBE2A, UBE2D3, UBE2F, UBE2G1, UBE2V1, UBE3A,
UBE3C, UBE4B, UBIAD1, UBQLN1, UBR3, UCHL5, UFD1, UGGT1, USO1, USP10, USP14, USP19, USP24, USP25, USP38, USP39, USP47, USP53, USP9X, UTP4, UTY, VAPA, VPS26A, VPS29, VPS39,
VRK2, VTA1, WDR12, WDR26, WDR43, WDR70, WHAMM, WTAP, WWP1, XPO4, XRN2, YARS2, YBX1, YIPF6, YME1L1, YTHDF2, YTHDF3, ZBTB43, ZC3H12C, ZCCHC10, ZCCHC4, ZDHHC5, ZDHHC7, ZFYVE26, ZHX2,
ZNF146, ZNF181, ZNF3, ZNF556, ZNF598, ZNF652, ZNF70, ZRANB1, ZXDA, ZXDC

Gene class: Tissue expression cluster 63: Non-specific - Basic cellular processes
